Organism: Homo sapiens
Source: DSigDB
Evidence: PubChem bioassay activity

Targets (22):
- ATXN2 (ataxin 2): Potency 19.9526 uM
- CBX1 (chromobox 1): Potency 31.6228 uM
- CYP1A2 (cytochrome P450 family 1 subfamily A member 2)
- CYP2C19 (cytochrome P450 family 2 subfamily C member 19): Potency 1.9953 uM; Potency 12.5893 uM
- CYP2D6 (cytochrome P450 family 2 subfamily D member 6 (gene/pseudogene)): Potency 0.3162 uM; Potency 1.0 uM; Potency 1.9953 uM
- CYP3A4 (cytochrome P450 family 3 subfamily A member 4): Potency 15.8489 uM
- DRD1 (dopamine receptor D1): Potency 0.8913 uM
- EHMT2 (euchromatic histone lysine methyltransferase 2): Potency 11.2202 uM; Potency 15.8489 uM
- GLP1R (glucagon like peptide 1 receptor): Potency 8.9125 uM
- HTR2A (5-hydroxytryptamine receptor 2A)
- HTR2C (5-hydroxytryptamine receptor 2C)
- KCNH2 (potassium voltage-gated channel subfamily H member 2)
- MAPK1 (mitogen-activated protein kinase 1): Potency 25.1189 uM
- PTGER2 (prostaglandin E receptor 2)
- RAD52 (RAD52 DNA repair protein): AC50_uM 13.0 uM
- RGS4 (regulator of G protein signaling 4): Potency 18.8876 uM
- SMAD3 (SMAD family member 3)
- STK33 (serine/threonine kinase 33)
- TDP1 (tyrosyl-DNA phosphodiesterase 1): Potency 3.7192 uM; Potency 4.6109 uM; Potency 5.1735 uM; Potency 6.6138 uM
- THPO (thrombopoietin): Potency 15.8489 uM
- TP53 (tumor protein p53): Potency 15.8489 uM; Potency 19.9526 uM
- USP1 (ubiquitin specific peptidase 1): Potency 50.1187 uM

Compound: trifluoperazine
